HINFP (histone H4 transcription factor)
Homo sapiens, ChEA3 tissue library, heart

Content: genes co-expressed with the factor in samples of this tissue

Co-expressed genes (300):
C15orf40 ASB3 TRMT10B LRRC57 KANSL1 OR7D2 ZNF26 ZKSCAN3 TCEANC2 SAG NPFFR1 HAP1 C2orf81 ZBTB8B ZPR1 SLC52A1 MRPS17P1 TAMM41 LINC02210 SFI1 ZNF430 TMEM213 CHD2 CA5A SPIB
METTL21A ZNF7 SLC25A21 KIR3DX1 AGO3 PDE6A GPALPP1 STK3 AC073333.1 MTRFR ZNF788P TRAPPC2 ZNF445 TMEM192 BCL2L14 USP8 HELB YWHAQP5 AC009060.1 RP5-1198O20.5 ZNF587 RP11-169L17.3 CAPS MOGAT3 ZNF431
GPR82 GON4L TBC1D8B AL365202.1 ZBTB8A ZNF527 ALG9 SLC60A2 HNRNPA1P54 IDO2 FAM193A GYG2P1 CRYZL1 SSBP2 RREB1 KCNG4 ARL17B TMEM212 ZNF3 GINS3 OTULIN IL12RB1 PRR3 MTPAP SCAF8
MTO1 RP11-536C10.3 TCTN1 ZNF483 MBD5 CEP43 PCDHA4 ZNF562 CYB5R5 ZNF207 ZBTB25 HTT GFOD2 PHC3 RP11-44D5.1 GLIPR1L2 MITD1 HSCB RP11-809N15.3 ELF2 RBM28 MDM4 RP11-454F8.2 CFAP97D1 TNRC6B
EMSY MAPKAPK5 LINC02898 KLRD1 RP4-701O16.5 EXOSC6 FAM221A SMYD4 SUDS3 SMAD2 SYTL1 AC010287.1 ICE2 RP11-44F14.1 SLC5A5 ZNF101 RP11-346I3.2 SOCS7 TMEM105 CDKAL1 ARFGEF1 GK5 CCL22 CREG2 POLR2D
MPLKIP RHBG MEIOC RNF168 AF111168.1 BCAS3 CYP4F8 AP006285.1 AP006285.2 NOL9 MSH5 CENPC SMG1P3 ADGRD2 CSF2RA PHACTR4 VENTXP4 RBM33 IRGM RBM23 RPS20P22 ZNF791 ZNF595 TBC1D24 RP11-648O15.1
METTL2B ZNF426 TADA2A FCAR GARRE1 HPS4 MED28 IZUMO1 AC073065.3 ZNF500 DNHD1 CCDC122 ESCO1 BTBD7 MED17 CLNK FAM227A CEP104 FCRL2 RP11-58E21.1 RP11-274B21.1 GIGYF2 PDE12 ZSCAN25 SENP5
MLANA INVS CBFA2T2 ZNF396 UNC13B SYNRG TUT4 CRX RALGAPA2 RPL32P3 ZNF268 CFAP54 RUFY3 REV3L ATAD2B SETD2 ZNF674 RBSN PROM2 ZNF554 WDR59 CNKSR3 AP005901.1 AC016712.1 AL136097.1
ZNF250 CEP89 RP11-437B10.1 UVSSA SPATA6L MRPL42 RP11-382D8.5 BMPR1A C8orf44 KMT2E ERC1 NCBP3 TMCC1 ZNF669 TERB1 AC017081.1 AC017081.3 CCDC57 SHISA9 ZNF721 ZSCAN30 CRCP PHLPP1 DDX19A RP11-624J6.2
AL023806.1 RP11-2I17.1 DOCK8-AS1 C6orf163 PCDHGB8P TMEM154 S100PBP RBM22P2 UBN2 C9orf85 ZC3H11D MAP4K1 SENP7 HMGB1P39 ACP7 ZC3H8 UIMC1 CTCFL FBXL18 MPV17L STAG3L5P ZNF394 ECD CLN5 XRRA1
SECISBP2 RP11-333E13.4 AL023875.1 VRK3 MEFV BDP1 UBXN7 ZNF318 ZNF333 ZNF793 RAPGEF2 NIPBL HERC2P8 HERC2P5 ZNF708 NUP98 RP11-77H9.1 TNRC6A CEP350 TMEM145 CTB-134H23.3 AKR1B15 LATS1 MAP3K4 ZNF141
TBCCD1 IZUMO2 GDAP2 PCDHGB7 PCDHGA8 AFF1 ANKRD17 VWA5B1 BNIP3P28 METTL2A CEP95 PIK3C3 RNFT2 ZNF552 UBR5 ZBED6 FUT2 LUC7L PGPEP1 C4BPB ZNF329 NBEAL1 NSUN4 PRRG4 SRD5A1
